Relations of Homo sapiens SCN4B in curated interaction databases, through Pathway Commons

SCN4B interacts with DDX39A (BioGRID) [PMID 32393512]; INPP5A (BioGRID) [PMID 12930796]; SCN1A (BioGRID) [PMID 19228957]; SCN1B (BioGRID) [PMID 19228957]; SCN2A (HPRD) [PMID 12930796]; YIF1A (IntAct/BioGRID) [PMID 32296183].